Organism: Aspergillus nidulans FGSC A4
Source: Gene Ontology annotations
Aspect: cellular component
Evidence codes: IBA biological aspect of ancestor; IEA electronic annotation; ISO sequence orthology

Genes annotated directly (9):
- ANID_20001 (NADH-ubiquinone oxidoreductase subunit 5): part of, IBA; ISO PMID:2530353
- ANID_20002 (NADH-ubiquinone oxidoreductase subunit 2): part of, IBA; ISO PMID:2530353
- ANID_20008 (NADH-ubiquinone oxidoreductase subunit 4): part of, IBA; ISO PMID:2530353
- ANIA_06077 (complex I 24 kDa subunit family protein): part of, IEA
- ANID_20018 (NADH-ubiquinone oxidoreductase subunit 3): part of, IBA; ISO PMID:2530353
- ANIA_05629 (NADH-quinone oxidoreductase subunit ndiA): part of, IEA
- ANID_20000 (NADH-ubiquinone oxidoreductase subunit 4L): part of, IBA; ISO PMID:2530353
- ANID_20007 (NADH-ubiquinone oxidoreductase subunit 1): part of, IBA; ISO PMID:2530353
- ANIA_11137 (uncharacterized protein): part of, IEA

Genes annotated directly: part of, IBA (15):
- ANIA_02414 (protein ndiD)
- ANIA_03467 (NADH dehydrogenase)
- ANIA_04297 (NuoB/complex I 20 kDa subunit family protein)
- ANIA_05703 (NuoI/complex I 23 kDa subunit family protein)
- ANIA_05971 (complex I NDUFA5 subunit family protein)
- ANIA_07497 (ETC complex I subunit)
- ANIA_07561 (putative NADH-ubiquinone oxidoreductase 12 kda subunit)
- ANIA_08763 (L51/S25/CI-B8 domain-containing protein)
- ANIA_09078 (uncharacterized protein)
- ANIA_10229 (complex I 30 kDa subunit family protein)
- ANIA_10525 (uncharacterized protein)
- ANIA_11251 (NuoB/complex I 20 kDa subunit family protein)
- ANIA_11377 (NADH dehydrogenase)
- ANIA_11487 (NADH dehydrogenase)
- lbsA

Genes annotated directly: part of, IBA; IEA (6):
- ANIA_01063 (coiled-coil-helix-coiled-coil-helix domain-containing protein)
- ANIA_03011 (putative NADH-ubiquinone oxidoreductase subunit GRIM-19)
- ANIA_07629 (NADH dehydrogenase)
- ANIA_05670 (uncharacterized protein)
- ANIA_02260 (complex I NDUFA12 subunit family protein)
- ANIA_06557 (putative NADH-ubiquinone oxidoreductase B14 subunit)

GO term: respiratory chain complex I
Respiratory chain complex I is an enzyme of the respiratory chain. It consists of several polypeptide chains and is L-shaped, with a horizontal arm lying in the membrane and a vertical arm that projects into the matrix. The electrons of NADH enter the chain at this complex.
Identifier: GO:0045271
Synonyms: NADH dehydrogenase (ubiquinone) complex; NADH dehydrogenase complex (ubiquinone); NADH-Q oxidoreductase complex
Parent terms: is a NADH dehydrogenase complex; is a respiratory chain complex; is a transmembrane transporter complex
